Organism: Homo sapiens
Source: ChEA3, Enrichr query co-occurrence library
Content: the 300 genes that most often appear with the factor in gene lists submitted for enrichment analysis

Co-occurring genes (298):
EGR1, PXDN, PCDHGA5, ZSCAN12, DLEC1, CADPS2, FGFR1, SCAND3, LPAR1, ZNF608, DDR2, SLIT2, FAT4, FZD9, ZFHX4, CHD6, HHAT, NAV2, TCF7L2, ZNF521, NLGN1, AURKB, LGALS12, SETBP1, PLPPR3,
HOOK2, CSRNP3, NFIB, STOX2, ONECUT2, ZKSCAN8, LRIG1, ZNF483, SOX5, DPYSL2, CYP21A2, LCOR, PTCH1, KCNMA1, SMIM29, SGK3, PBX1, FIGN, MMP16, HOOK1, PRTG, BACH2, EPHA7, ZFHX3, ARHGAP42,
ANK2, BHLHE40, MEIS1, SOX4, PRKG1, SORBS2, COLEC11, NBEA, PRKCSH, SPRY1, KIT, TRIM9, CDH2, ZSCAN31, CPAMD8, NPRL3, NEGR1, PCDH10, ROBO1, ABCB1, ZNF334, ZNF610, KCNT2, MAML3, CACNA1A,
AUTS2, FOXP1, RORA, SESN3, ROBO2, HECA, MECOM, ABCA1, JUN, TMTC1, RGMA, FOS, ZNF704, ZNF135, LIFR, KIF26B, NCOA3, FRAS1, TRANK1, SYNE1, ZNF300, ESRRG, ENPP2, ZNF154, SERPINB8,
KCNMB3, CXXC4, CXCL10, IGSF9B, PIEZO2, METAP2, ZNF594, PTP4A3, SCN9A, FAM171B, ADGRL2, CPA4, DCHS1, HYDIN, POPDC1, GREB1, ADAMTS6, IRX1, ZNF354C, PLAG1, TENM4, CSMD1, FAT1, ZBTB16, PRSS16,
KAT6B, SEC31B, FMO4, NR4A3, CALN1, CREB5, NR2F2, PKN1, ANK3, FLRT2, CHRM3, TRPS1, LAMA1, RFX3, ZNF184, CPED1, SCN3A, PTGS1, SHANK2, TET1, OSER1, ZKSCAN3, CNTN1, GFRA1, ZNF699,
EBF4, VSIG2, BNC2, SDK1, NR3C2, CLGN, AKAP12, SDK2, EFEMP1, ID4, NR2F1, LTBP1, SATB1, ATRNL1, ZNF573, AHNAK, PAX6, PCDH18, THSD7A, FAT3, GUCY1A2, NCAM1, SIM1, PCDH9, LRRK2,
FGD4, PDPK1, EFNA2, NCKAP5, GALNT13, DCLK2, SORCS2, RELN, PCDH7, PDGFRA, NRCAM, EDNRB, NEURL1, DOK6, PRUNE2, ZNF423, PLXNA4, PREX2, KCNQ5, MEGF6, AKR1B1, SOX11, FBN2, SKIDA1, ZNF391,
ZNF677, CELF2, PTGIS, BMPR1B, CUX2, MLF2, SOX6, ZIK1, ADGRV1, NYNRIN, NRXN1, TFAP2A, ZNF493, ILDR2, SEMA6D, MELTF, PTPN13, SRGAP3, RNF150, ARHGAP20, PLXNC1, GRIA1, AKAP6, PDE10A, THBS2,
SYNPO, INA, ZNF528, NBEAL1, MME, LDLRAD4, EYA1, LRP1B, NEB, LEF1, SEMA3C, MOXD1, GNPDA1, NOVA1, ITGB8, RYR2, SCN8A, ZBTB20, IFIT1, KIAA1958, ZNF682, KLF12, CCN2, ZDBF2, PROX1,
RUNX1T1, SGIP1, CAMK2N1, PRDM8, ZSCAN18, PGR, PYGO1, ABTB3, PTPRG, DACH1, SALL2, CDH6, EFNA5, GABBR1, USP49, SEMA6A, ZNF793, DHX15, CNIH3, DCLK1, TXNIP, NFIA, TOX, ADAMTS3, DGKI,
SLC6A2, WDR17, CLSTN2, CELSR1, DLL1, PCDHGB7, ZNF678, NREP, ZNF311, DAPK1, PARD3B, CUBN, KIF5C, TSHZ2, TTLL7, PAPPA, ANKRD6, PCLO, MN1, LMO3, ITPR1, XYLT1, SORL1

Transcription factor: ZSCAN23 (zinc finger and SCAN domain containing 23)
